# retinitis pigmentosa 37

Organism: Mus musculus
Source: Alliance of Genome Resources disease annotations
Evidence codes: IEA electronic annotation

A retinitis pigmentosa that has material basis in mutation in the NR2E3 gene on chromosome 15q23.

Associated genes (1):
- Nr2e3 (nuclear receptor subfamily 2, group E, member 3): implicated via orthology, IEA based on NR2E3 (Hsa)

Identifier: DOID:0110399
Synonyms: RP37
Parent terms: is a autosomal dominant disease; is a autosomal recessive disease; is a retinitis pigmentosa
